# CAMK1G (calcium/calmodulin dependent protein kinase IG)

Organism: Homo sapiens
Source: KEA3, HIPPIE library
Content: binding partners from HIPPIE

Interacting proteins (10):
PJA1, ZBTB44, CAMK1, HSP90AA1, CDC45, CAMK1D, HSP90AB1, FLNB, RFWD3, FLNC
